Transcription factor: POU4F2 (POU class 4 homeobox 2)
Species: Homo sapiens
Database: ChEA3 tissue library, brain
Content: genes co-expressed with the factor in samples of this tissue

Co-expressed genes (300):
RP11-805L22.1 RP11-536C10.11 RP11-215G15.4 MAB21L2 LA16C-60G3.7 GGTA2P TUBB8B GPC2 NDUFA5P12 RGMB MAB21L1 AC073109.2 EBF3 SCRT2 RSL24D1P9 TMEM61 RP1-128O3.6 IGLON5 C1QL4 TUBB3 TUBB2B EFNA2 PLPPR3 TMEFF1 MAP6
EBF1 ROBO3 DPYSL3 DCC CAMSAP1 VANGL2 LRCH2 SBK1 DPYSL5 POU2F2 BNIP3P33 GRIN2D UNCX MTND4LP5 AE000658.25 KIF21B DISP3 EVX2 MATCAP1 CACNA1H INA TUBBP5 SMPD3 SEMA6C CELF3
CRMP1 RNF138P1 GNG2 EVX1 DCHS1 BBC3 POU4F3 ZMIZ1 DBN1 AFAP1 MAGED4 MMP15 RBFOX2 KDM6B NXPH4 PTPRS PLXNA1 CNTFR FNBP1L LHX1 TTYH3 GMIP MAGED4B APC2 CELSR3
CUX2 ALDH1L2 PCSK1 GDAP1L1 SLC17A6 NSG1 CACNG4 TRIM67 CRABP1 TLCD3B EEF2 VASH2 GPR153 IGSF3 LMX1B HMGN1P30 SLC35E2A MEX3B THSD7A CMIP NREP TUBB MYT1 NKAIN1 PCBP4
ARHGAP33 CHRNG DOT1L PRPH PBX3 CTD-2575K13.6 L1CAM GOLGA2P7 EIF4G2 GRAMD1A NCAM1 H2BC6 RPRM MAPK6 NGFR XKR7 LDB1 LHX9 LRRC55 STMN4 KNOP1P4 BASP1 RAI1 KIRREL2 ACTG1
CRACD BAG6 CHST8 RP1-177A13.1 NKX1-1 GREM2 ADGRG1 RGS3 PRRC2B ZFAND3 ZSWIM4 CACNA2D2 CSNK1E ADAMTS7 EPB41 FRMD4A CHRNA3 PLXNA3 ATOH1 FSCN1 VAT1 GSK3B DRGX PKIA RP5-1174J21.2
ZFTA TMSB10 ATXN7L2 CAMSAP3 CHD4 SKOR2 RP11-220D10.1 REEP1 P2RX3 MIP SLC6A5 MICAL1 LBH TUBB8 MYL12BP2 CHD3 CYTH2 GTF2IP4 NCKAP5L STMN2 ST8SIA2 KATNBL1P1 TRO RNF44 TNPO1
TRIM28 FADS2 NOVA2 UBA1 RCSD1 NLGN2 CHRM2 CTD-2593A12.4 RP11-366M4.17 CD24 DLG5 MAZ MAGEA4 SHOX2 AC015849.14 NNAT SORCS2 CHRNA4 LMBR1L NHLH2 CEP170 TPT1P10 STRN4 IGFBPL1 AGRN
DDX17 CITED2 POU4F1 PCDHB2 SLC35E2B TUBB2A TMEFF2 POLR2A ACVR1B ANKS1A DOK4 ANO8 SREBF2 FBXL19 HCN4 MAPK8 PCDHA2 ADAMTS10 PPP1R18 CCNI CARMIL3 PAX2 ATAT1 MAST2 C8orf44
NES ADCYAP1 XPR1 HNRNPA0 LLGL1 DPYSL4 GS1-184P14.2 PRRC2A B4GALNT4 RP11-275I14.2 GPSM1 PRR36 GTF2I H3-3A USP22 AFDN ZNF609 CXCR4 MARCKSL1 ACLY ANKRD46 RPL34 PPIL2 TMEM132A ELAVL4
MEIS2 SMARCB1 GFRA1 FASN TBC1D16 PTMS HMGCR AL034550.1 PCDHGB6 CSRNP2 TP53I11 EPHB2 YWHAQ AASDHPPT WDR82 HMGB1P35 SEMA3F TLX1 DDR1 FAM229A GLRX GPRIN1 PHOX2B GRAP2 GPR45
PHF21B EVL NOL4L GLYCTK PPP1R1A GPR173 PEG10 DCAF15 CCNL2 ZBTB12 LTBP4 LEP MEIS3 BCL9 KLF7 HS6ST1 GREB1L RP11-296O14.1 CBX8 DIDO1 MVB12B MEX3A SCN9A C14orf132 SS18L1
